# septin collar organization

Organism: Saccharomyces cerevisiae S288C
Source: Gene Ontology annotations
Aspect: biological process
Evidence codes: IMP mutant phenotype

A process that is carried out at the cellular level which results in the assembly, arrangement of constituent parts, or disassembly of cytoskeletal structures comprising the septin collar.

Genes annotated directly (1):
- BNI5 (Bni5p): involved in, IMP PMID:41196235

Identifier: GO:0140544
Synonyms: cellular bud neck septin hourglass organization
Parent terms: is a septin cytoskeleton organization
